Organism: Homo sapiens
Source: ChEA3 tissue library, all tissues
Content: genes co-expressed with the factor in samples of this tissue

Co-expressed genes (300):
ISOC2, NACC1, ASS1P12, MYBBP1A, CLUH, ATAD3A, NME2, PPP1R14B, AHCY, TRIM28, PTGES2, CARM1, EIF3B, NELFB, IRAK1, POLRMT, CENPB, PES1, ZNF598, U2AF2, PTBP1, DVL1, TOMM40, AKT1S1, RPL8,
NCLN, MRPL12, PRPF19, SCAF1, DDX54, LMNB2, CCDC86, SENP3, GIPC1, EIF4G1, RPL29, DHX37, ADRM1, PTPA, SZRD1, SRM, SPINDOC, STUB1, SMG5, LRRC59, VARS1, CYC1, LONP1, ZNF768, KHSRP,
SMPD4, TRAF7, MAZ, GATAD2A, TEAD4, KLF16, RANGAP1, ZNF787, THOP1, BSG, AP3D1, ESRRA, PACSIN3, SLC4A2, GCN1, ALYREF, PRMT1, MYBL2, B4GALT2, MDH2, HDGF, SNRPA, NR2F6, PSMD3, TRAP1,
XRCC6, UPF1, FBXL19, SCRIB, EEF2, TMEM250, IRF2BP1, UBE2M, IFRD2, UBE2S, INTS1, MBD3, STK25, PHB1, TUFM, TTLL12, ZNF777, APH1A, SMARCD2, TRIP6, EIF5A, MOGS, NOC2L, IPO4, NPM3,
HDLBP, STRN4, CDK16, MTA1, HNRNPAB, FBL, ZNF865, PYCR1, SLC25A6, DAZAP1, SHMT2, SLC27A4, SDF4, WDR5, PPM1G, USP5, MRPL4, CTDNEP1, SLC1A5, SART1, SLC25A10, H2AX, RPUSD1, PRKCSH, ZMYND19,
EIF3C, SLC39A7, GPS1, NOB1, TKT, BAG6, RPS6KA4, ICMT, ERF, MAF1, MRPL37, CDC37, PRRC2A, RPS2P5, GNB2, SSRP1, SNRPB, MRPS34, SURF4, AKT1, SAPCD2, POLD1, RBM42, KIAA2013, KIF1C,
CHERP, RNF126, E2F1, PUSL1, CAPNS1, GTF3C1, PDAP1, MRPS2, PHB2, NFE2L1, ENTR1, FLII, RAB1B, AURKAIP1, ALDOA, SF3B4, EIF4H, NT5DC2, CCDC124, RAVER1, KCTD17, RNF187, SGTA, CCT7, STOML2,
HCFC1, RCC1, PPP5C, PA2G4, CLPTM1, NOP9, ADISSP, INCENP, MZT2B, RNF40, RAD23A, RPL7A, RRS1, TCF3, HSF1, MEN1, BTBD2, IMPDH2, PCYT2, CDC34, DNAAF5, EIF3G, MCM2, P4HB, HNRNPL,
GPX4, SCYL1, RRP9, CLTB, SLC2A4RG, CAD, BCAR1, BAX, SF3A2, STIP1, PRCC, CTB-50L17.10, TMEM161A, DCAF15, RPS10, REPIN1, AUP1, CCT3, TRMT61A, SRF, SLC25A1, DAPK3, RCC2, HNRNPUL1, PPP6R1,
FKBP4, RPS2, PRELID1, PHRF1, ZC3H7B, SEC61A1, AXIN1, KIFC1, PPAN, CIZ1, SHB, YKT6, GANAB, XAB2, ZDHHC5, CEP170B, DUS1L, UBTD1, AAMP, NOMO1, PPIF, CRTAM, PKN1, KDELR1, LRP5,
NOL6, SEPTIN9, NOP14, ACTN4, TUBB4B, YBX1, REXO1, MYO1C, MGAT4B, UBQLN4, TCOF1, C1QBP, ILRUN, CHPF, DDB1, PKM, RPS5, RPL18, CDCA5, ADAM15, APEH, RCC1L, GAPDH, EPHB4, SND1,
PCNX3, CDC42EP1, TAOK2, MAP2K2, SSNA1, PGAM1, ACLY, MRPL11, SLC52A2, SIGMAR1, FBRSL1, GYS1, GFER, CPSF1, RPL12, LMAN2, ZNF628, PIK3R2, EMD, CAPN1, UBA1, CAPN15, LRP3, ATXN2L, CDC20

Transcription factor: THAP4 (THAP domain containing 4)
